Transcription factor: Sox15 (SRY (sex determining region Y)-box 15)
Species: Mus musculus
Database: DoRothEA, low-confidence levels D and E
Confidence scale: A (highest, curated) to E (lowest, predicted from motifs or co-expression)

Confidence E, positive mode of regulation (778):
2310033P09Rik, 2700049A03Rik, 4930503L19Rik, 4933427D14Rik, 5430401F13Rik, Aamdc, Abhd14a, Acbd4, Ackr3, Acot8, Acsl1, Adam11, Adam17, Adam28, Adamtsl5, Adgra1, Adgrl1, Adgrl4, Adora2b, Agxt2, Ahdc1, AI837181, Aldh3a1, Allc, Ampd1,
Amt, Ankrd23, Ankrd35, Ap2b1, Ap4b1, Apbb1, Appl2, Arg1, Arhgap23, Arhgef25, Arhgef4, Arhgef5, Arl4d, Arl8a, Arl9, Art3, Arxes1, Arxes2, Asb6, Aspg, Atp1b2, Atp2b4, Atxn2, Atxn7l1, Axin1,
Azi2, B3gat3, B3gnt8, B4galnt3, Baiap2, Bbs4, BC034090, BC061212, BC080695, Bcor, Bend5, Bex1, Bex2, Bex4, Bex6, Blcap, Bmp7, Brd10, Brsk1, C130073F10Rik, C1qtnf2, C1qtnf4, C1s1, C1s2, C87414,
C87499, C87977, Ca11, Cab39l, Cacna2d2, Capn1, Capn12, Caskin1, Caskin2, Cbr3, Cbx2, Cby1, Ccdc102a, Ccdc106, Ccdc120, Ccdc178, Ccdc62, Ccn2, Cd247, Cd36, Cdc5l, Cdca4, Cdh3, Cdhr1, Cdipt,
Cdk14, Cdkl4, Cds1, Ceacam16, Celsr2, Cep120, Cep126, Cers4, Cfap91, Cfap96, Chadl, Chrna1, Cip2a, Cited4, Clasp1, Clcn3, Clcnka, Clcnkb, Cldn4, Clec5a, Clec7a, Clk3, Cln5, Clpb, Clstn1,
Cmpk2, Cnbd1, Cnnm4, Cntn5, Cobll1, Col12a1, Col4a1, Col4a5, Col9a1, Col9a2, Coq2, Cpb2, Cpxm2, Cr2, Crabp2, Creb3l1, Creb3l4, Crip1, Crocc, Cryl1, Csmd2, Ctsf, Cyb5r1, Cyp2s1, Cyp4b1,
Cys1, Cysrt1, D630003M21Rik, D7Ertd443e, Dalrd3, Dars2, Dbndd1, Dbp, Dctn1, Ddah2, Ddx42, Dedd2, Def6, Degs2, Dennd1a, Dennd2b, Dennd2c, Dennd5a, Depdc1a, Dhrs1, Dhx33, Dipk1b, Dkk3, Dlg3, Dmkn,
Dmrta1, Dnajb1, Dnajc27, Dock9, Dok4, Drc3, Dscaml1, Dsg3, Dst, Dtna, Dtx1, Dtx3, Dusp10, Dusp26, Dusp7, Dvl2, Eeig1, Efemp2, Efnb1, Efs, Ehd3, Eif4g3, Elmo2, Elovl4, Elp3,
Eml6, Enkd1, Eno2, Entpd2, Epb41l1, Epc1, Epha2, Ephb3, Epn2, Eps8l2, Ercc6, Espn, Esr2, Esrrg, Esyt3, Etv6, Evi5l, Evpl, F10, F12, F8, Faah, Fahd2a, Fam120a, Fam120b,
Fam131c, Fam181b, Fam98c, Fbxo17, Fbxo2, Fen1, Fez2, Fgd1, Fgfr2, Fgfr3, Fkbp15, Fkbp8, Fmo1, Fndc5, Foxo6, Frmd3, Fryl, Fsbp, Fundc2, Fyb2, Fzr1, Gask1b, Gatm, Gfm1, Gfod1,
Gfra1, Ggt1, Ggt6, Gjc2, Gli1, Gnb3, Gns, Golga7b, Golgb1, Gon4l, Gper1, Gpr19, Gprasp1, Grcc10, Grik5, Grip1, Gse1, Gsn, Gstm5, Gstm7, Gtf2h2, H1f5, H2-Ab1, H2ac25, H4f16,
Hbb-y, Hcfc1r1, Hdac5, Hdac9, Heatr5b, Hikeshi, Hipk3, Hmbox1, Hmces, Hmga1, Hmga1b, Hoxb3, Hps1, Hras, Hs3st6, Hsd17b8, Hsf2, Hspa8, Hspb1, Hyal1, Ibsp, Ifi44, Igsf3, Il11ra1, Il11ra2,
Il17d, Il18r1, Il2ra, Il34, Inka1, Inpp5d, Insl5, Insm1, Insyn1, Insyn2a, Intu, Irf2bp1, Isyna1, Itfg2, Itgb4, Jcad, Jmjd1c, Kat8, Kcna10, Kcne1, Kcnh3, Kcnj6, Kcnk7, Kcnn2, Kcnt2,
Kctd1, Kdm2a, Kif22, Klc3, Klf2, Klhdc9, Klhl9, Kmt2b, Krit1, Krt34, L1cam, Lactb, Lag3, Large2, Ldb1, Lgals7, Lgr6, Limch1, Lin28b, Llgl1, Lmbrd1, Lmf1, Lmtk3, Lox, Lpar1,
Lratd1, Lrrc32, Lrrc75b, Lrrcc1, Lsr, Ltbp3, Ltbp4, Lynx1, Lypd3, Lypd6, Lypd6b, Macrod1, Mal, Maml1, Map4k4, Map7, Mapkbp1, Marveld1, Matn3, Mb, Mboat2, Mbp, Mcoln3, Mcts1, Mecom,
Med16, Megf6, Met, Mfap4, Mib2, Mid1, Mief2, Mims1, Mink1, Misp3, Mlkl, Mmp20, Mon1a, Mon2, Mospd3, Mpeg1, Mpig6b, Mpp2, Mrgprd, Msantd2, Mst1r, Mtmr3, Mxra8, Myoz1, Myzap,
Mzt2, N4bp2l2, Naaladl2, Nadk, Ncor1, Ndp, Ndufaf3, Neb, Nectin1, Neil2, Nelfa, Neo1, Neurod4, Nf1, Nfasc, Nfix, Ngef, Nhlh2, Nid1, Nkain2, Nkpd1, Nlgn3, Nme3, Nme4, Nol11,
Nop53, Noxa1, Nphp3, Npsr1, Nsd3, Ntpcr, Nup160, Nxph3, Oc90, Odad2, Oit3, Olfml3, Oog1, Oog2, Oog3, Oog4, Or10g7, Or10g9, Or10g9b, Or2c1, Or6n2, Otoa, Otogl, Ovol1, P3h3,
P4htm, Pacsin3, Pafah1b3, Pagr1a, Pagr1b, Pak4, Pakap, Palld, Papolg, Paqr6, Pard6g, Paxbp1, Pcdh12, Pcdhb16, Pcdhb20, Pcdhga4, Pcgf2, Pcnx3, Pcsk1n, Pde4c, Pdlim2, Pdyn, Peli3, Pemt, Per2,
Pfpl, Pgap3, Phc1, Phf1, Phf21b, Phf3, Phldb3, Phyhip, Phyhipl, Phykpl, Piga, Pigt, Pik3c2a, Pip5kl1, Pkd1, Pkd1l3, Pld1, Pld2, Plek2, Plekha6, Plekhg5, Plk5, Plp2, Plppr1, Pls3,
Plxnb3, Plxnc1, Pmpcb, Pnliprp1, Pou2af3, Ppm1f, Ppm1j, Ppm1m, Ppp1r13l, Ppp1r14b, Ppp1r16b, Ppp1r3f, Ppp1r3g, Ppp1r42, Ppp2r2b, Ppp3cc, Prag1, Pramel1, Pramel11, Pramel12, Pramel13, Pramel14, Pramel15, Pramel16, Pramel17,
Pramel39-ps, Pramel4, Pramel48, Pramel5, Pramel52-ps, Pramel55, Pramel6, Pramel7, Prkar1b, Prlr, Prokr2, Prpf4b, Prrt1, Prrt2, Prrt3, Prss27, Prss33, Prss35, Psd, Psmd1, Pstk, Ptch2, Ptgfrn, Ptp4a1, Ptprd,
Ptprg, Ptprk, Ptprs, R3hdm1, Rab26, Rab34, Rad50, Rarg, Rarres2, Rassf7, Rbm39, Rbmxl2, Rccd1, Rcn2, Reep2, Reep4, Rem2, Rgl1, Rgs11, Rgs12, Rgs14, Rhbdl1, Ribc1, Ric3, Rnaseh2c,
Rnd2, Rnf208, Rnf43, Robo2, Rpl35a, Rsf1, Rtn1, Rundc3b, Rusc1, S100a2, S100a8, Sall2, Scarb1, Scml4, Scn9a, Scx, Sec13, Sema4d, Sema6a, Sephs1, Septin1, Septin5, Serf1, Serpina1a, Serpina1b,
Serpina1c, Serpina1d, Serpina1e, Serpina7, Serpinb5, Setd5, Setdb2, Sf3a2, Sfxn1, Sgsm1, Sh3bp1, Sh3gl3, Sh3glb2, Shf, Skic3, Slbp, Slc14a2, Slc16a8, Slc22a17, Slc25a43, Slc26a8, Slc2a1, Slc2a12, Slc34a3, Slc39a14,
Slc6a11, Slc6a4, Slfn1, Slfn2, Slfn3, Slfn4, Slitrk2, Slx1b, Slx9, Smarcad1, Smarcal1, Smg1, Smim1, Smim10l2a, Smim5, Smo, Snrpn, Snx10, Sorbs1, Sorbs3, Sox5, Sox6, Sox7, Spaca3, Spaca9,
Spata13, Spint2, Spock2, Spon1, Sppl3, Sptbn4, Srp14, Ssbp3, Ssh3, Stab1, Stk38, Stmn3, Stx6, Sucla2, Sult1c1, Syne2, Syngr1, Tacc1, Taf13, Tanc1, Tas2r118, Tbx15, Tbx6, Tcea2, Tcea3,
Tcf12, Tcf4, Tcf7l1, Tdrd3, Tecr, Tenm3, Tex56, Tfap2a, Tgfbr3l, Tgif2lx1, Tgif2lx2, Tgm1, Thap7, Thsd7a, Tipin, Tjp1, Tlcd3a, Tle5, Tm6sf1, Tmem100, Tmem185a, Tmem221, Tmem240, Tmem25, Tmem268,
Tmem40, Tmem52, Tmem8b, Tmem9, Tnfrsf25, Tnk2, Tom1l2, Tppp3, Traip, Trib3, Trim29, Trim7, Trip6, Trit1, Trmt44, Trp63, Tsc2, Tspan31, Tspoap1, Tstd1, Ttll4, Tubb5, Tut7, Twf1, Txlnb,
Ulbp1, Unk, Uqcc6, Usp11, Usp42, Vamp2, Vangl2, Vav3, Vma22, Vmn1r233, Vmn1r234, Vmn1r235, Vmn1r236, Vmn1r237, Vps37d, Wdr90, Wnt9a, Wrn, Wtap, Wwc2, Xab2, Yap1, Yju2b, Zbed3, Zbtb20,
Zcchc9, Zdbf2, Zdhhc1, Zdhhc11, Zfp280d, Zfp296, Zfp385a, Zfp385c, Zfp457, Zfp462, Zfp503, Zfp532, Zfp595, Zfp738, Zfp78, Zfp800, Zfp853, Zfp953, Zfy1, Zfy2, Zfyve1, Zfyve21, Zkscan17, Zkscan7, Zmym5,
Zmym6, Zmynd8, Zscan2
